# Quinethazone Action Pathway

Organism: Mus musculus
Source: SMPDB, Enrichment Map gene sets
Note: members projected from human orthologs

Genes (27):
Scnn1g, Slc12a3, Slc3a2, Atp1a2, Atp1b2, Atp1a3, Atp1a1, Slc22a6, Slc3a1, Slc14a2, Slc38a4, Atp1b3, Nr3c2, Slc7a6, Slc7a5, Clcnkb, Slc7a8, Slc12a1, Slc1a1, Scnn1a, Slc12a6, Slc6a20a, Scnn1b, Slc7a9, Slc22a2,
Atp1b1, Slc7a7

Identifier: SMP0000091
